Category: Cell cycle: APC
Species: Caenorhabditis elegans
Database: WormCat

Genes (16):
apc-1 apc-10 apc-11 apc-17 apc-2 cdc-26 emb-1 emb-27 emb-30 fzr-1 gfi-3 mat-1 mat-3 such-1 Y41D4B.4 Y48G1C.12
